TG(18:2(9Z,12Z)/22:5(7Z,10Z,13Z,16Z,19Z)/18:3(9Z,12Z,15Z))
Homo sapiens, Harmonizome dataset HMDB Metabolites of Enzymes

Link: http://www.hmdb.ca/metabolites/HMDB52809
Set type: metabolite
Association: protein-metabolite associations by manual literature curation
Measurement: association by literature curation

Genes (34):
MTTP, APOE, MOGAT2, LIPA, PNLIP, CPT1A, APOB, LIPC, PNLIPRP2, CD36, PNLIPRP1, LPL, MOGAT3, PNPLA4, MGLL, PLB1, MOGAT1, CEL, CPT1B, APOC3, LIPF, LIPG, DGAT2, CES1, CETP,
CPT2, SLC27A1, DGAT1, APOA4, P4HB, PNPLA3, APOA5, LIPE, APOA1
